Organism: Mus musculus (genes given as human orthologs)
Source: Harmonizome dataset ENCODE Histone Modification Site Profiles (part 2 of 4)
Set type: histone modification site profile
Association: gene-histone modification site profile associations by modification of histone near gene in cell line
Measurement: histone DNA-binding by ChIP-seq

Genes, continued:
GCA, GADD45GIP1, LRRC34, CDH24, NHERF2, PLEKHM2, AGO3, CLIP1, EN1, C5orf24, HOXA13, FNDC11, RALY, AGBL3, FAM229B, RAB3GAP2, MIR495, CMYA5, GALNT15, CDKN2A, PSMC5, LCA5, PSMA3, MIR423, SMC4,
IQCE, BCL2L12, PIF1, GLI2, FYB2, NSUN6, MAN2C1, SNX7, RPRML, DLK2, CXCR5, ACTL7B, COA7, GPN2, ARRB1, DNAJC12, DFFA, CTRL, DNAJC30, HAX1, NME7, SCARB1, FGGY, SERPINE1, GDPD5,
KRTAP5-1, SFMBT2, PRPF39, PXYLP1, MIGA2, CHST7, BIRC3, PEX6, SNW1, MBTPS2, FCGR2B, PLXNA3, GZF1, APOM, BCL11B, PPP1R14C, OTULINL, C18orf32, PYCARD, MPHOSPH10, H1-2, MOCS1, MIR9-1, NXF1, CYTH2,
TLCD3A, PDHB, RALBP1, GDAP1L1, CPNE5, PTGER4, PCCA, AP2B1, MAP1A, PKP2, MAGIX, GAL3ST1, RPP38, OPRL1, KCNAB3, SNAP47, RAI1, CAB39L, NIPAL4, STN1, PABIR2, PRAF2, QPCT, MSRB1, RRAGC,
MOB4, ATCAY, ERH, MAPK8IP2, COL27A1, RBP3, LSM14B, SCN9A, SMARCAD1, JRK, PCDHB19P, SEZ6, CALCA, NDST1, SPACA3, PDF, GIMAP5, ERCC6, DYDC1, LYPD1, SNRPA1, CACNA1C, FAF1, LYZ, FCHO1,
PCDHA3, RAD52, GRB2, CBFA2T2, FA2H, DESI2, SAPCD2, CYS1, ARMC9, MBD5, R3HCC1L, CFDP1, RS1, GPR4, CDK5RAP2, NALF2, LRRIQ1, GSTM1, GTF3C1, CIROZ, CELSR2, DNAJB2, HLA-DRB5, IFT46, SNORD1B,
TAFA5, SMIM8, FASTKD5, CNN1, DPM3, CLDN4, SLC35H1, SLC71A2, CCDC50, GTF3C3, PI4KB, CYP4F3, RAB40B, CYP1A1, PDHX, PANX2, IL7R, C8orf88, SLC6A5, HS3ST2, SCIN, OTUD5, RPA2, LRR1, CLN8,
GIMAP1, RAPGEF4, KDM4A, MICALL1, EIF3I, ACCS, RGS8, NABP2, CPED1, MRAP, ANTXR2, ATP6V0B, POLDIP2, FAM229A, LPXN, MRPS18C, P3H4, DMRTA2, IPO11, BCKDK, SEL1L, KCTD5, CEP15, GGPS1, ATF2,
SEMA3C, METTL17, MROH2B, SH3TC1, DPF2, ACP1, FBXW10, EFCAB7, SIPA1L3, FDFT1, P2RY6, NPR3, PSAT1, EPN1, SAYSD1, CWC25, CTDP1, PSMB4, HEY2, RAE1, ARHGAP36, ARF3, CITED1, PGRMC1, CYSTM1,
CHD3, CCNI, NWD1, IPMK, ASXL3, NSRP1, EGFR, OR2W1, MTRR, PSMA8, SNORA24, BRME1, PIM2, HS6ST2, FARSB, CLASP2, CACNA2D4, NELFCD, RPL28, LIM2, ABHD14B, PEX16, NEFM, KIAA2013, RRS1,
ABCB7, NEDD4L, AFG3L2, BAMBI, NASP, ARHGEF25, MAN2A1, ALDH16A1, SHC1, PRRT1, SAR1A, MTCH1, EHMT1, PARP10, LOX, ATG7, LARS2, OGDH, AZIN1, EFCAB10, PARP8, SEC24D, DNAJA3, EP300, FAM131A,
KIF1B, GIPC1, GABRB1, RPL5, DPF1, GPRC5A, IFT57, PHF23, PNPLA5, DUSP13B, HNRNPC, EIF4B, PADI2, GABPA, ARHGEF12, PLAA, CDK16, FMNL2, KLHL42, SLC4A3, EPPK1, GBX1, LRBA, MRPL34, PRSS51,
HLCS, CCPG1, BPIFB4, ALKAL1, PPIL2, GRIP1, FOSB, FRZB, RPL17, C2CD3, IQCH, BRF2, FAM8A1, RP9, SCIMP, DEFB128, MED19, PMP22, MARCHF8, RPS27L, OTUB1, PITPNM1, EIF3D, RBM27, LPAR4,
HSPA12A, GCN1, CBR3, PIAS2, RIPK1, ATP11B, MBD4, PROK2, LRRTM3, SLK, PLEKHN1, CLPTM1L, GIPC3, NMRAL1, HSD3B7, GNB1L, SETD7, FAM193B, LRRC49, RUSF1, ADGRG7, FZD7, SLC15A3, FIRRM, SMPD5,
PAX9, CSRNP2, NEURL2, NRN1, CFAP74, PDGFC, CERCAM, ADGRG2, CARD9, CYB561D1, PAQR8, ARL1, FAM50A, DDX6, KRI1, POU2F2, MPDZ, CACNA2D2, SMARCE1, GOLIM4, SNORD68, C1QBP, CCDC146, H2BC13, SIX2,
RNF207, SKAP2, DNAL4, SLC38A5, RHPN1, MRPL38, HSPA2, PDGFA, PCDH18, ASB3, MARCHF6, JMJD7, PIGN, DOCK11, EXTL2, ERN1, MAPKBP1, MINDY4, SNORD1C, SLC60A2, LY75, DHX34, PRPS1, FOXL2, MRPL20,
SLC71A1, COLEC12, LRRC73, BCL7C, EEIG1, PIPOX, ADAM11, SANBR, RTBDN, CYTH4, CCDC73, PPP2R3A, CCDC81, KRTAP10-7, NGFR, GAS1, RAP2A, DUSP19, KIF18A, PEG3, CCDC191, RPS6KL1, NEGR1, PKDCC, DPP9,
AMPD3, NELFE, SLC8A3, ANKRD34B, PCDHGB2, LRTM2, SNORD42A, ACSL6, E2F8, PGLS, DOCK2, NR4A3, RRAS2, PRPF8, PPIC, SOX7, SCUBE2, PIH1D1, CSNK2B, FUCA2, CRB3, CCDC43, DENND6B, PAFAH1B3, FBLIM1,
ONECUT3, RFX3, RALYL, RBM15B, LMNB2, NUDT5, SLC7A10, NTHL1, GABBR1, ATXN1L, ARL16, DELE1, LGI2, ALDH1B1, RBM4B, BDP1, MIR106B, S1PR2, POP5, HTRA1, OSBPL6, MYO1D, PIK3CA, CAV2, CDS2,
DHX35, HCFC1R1, AARS2, ELP6, EEF1G, PEX11G, LRRC42, MIR433, GATA4, NCBP2, PROCA1, CCDC134, MED12, EPS8, GML, C1orf159, PHF14, CDK10, GNAI2, SHPK, NUP210, LRCH3, CIAO1, DERL2, ANXA11,
PAX2, MEIS2, HELB, BRCA1, MRPL19, DIAPH3, SOX10, CFAP144P1, CHST1, C3orf52, CNDP1, SMG9, LNPK, LRRC43, MIB1, SMARCC1, KLHL10, CLIC1, RBM47, CCNA1, PANK2, RFC5, MTCL1, FAM114A1, KLHDC8B,
GTF2F1, FAM171A2, RGS4, FAM89A, OXA1L, FBXW4, ROBO1, AFG2A, BHLHE40, PCBP4, RAB39B, CLTA, MIR7-2, NR1H3, MEX3B, FBXL16, SNHG14, SLC25A28, HTR1B, SF3B2, KLHL23, CAMLG, HAP1, PDZRN4, HOXD3,
EDNRB, GNAO1, GPR6, GRIK5, MAP2K4, CDCA2, KIF7, PSRC1, NTSR2, GXYLT1, CEP89, CD55, DTX3, FOXRED1, ANKRD46, PRRT3, DPP3, PIGB, ADAT1, CPLX3, LMLN, CCDC89, OSBPL1A, NR3C1, RPSA,
FAM32A, LARP4B, DPEP2, HNRNPU, FJX1, SNED1, IKZF3, ETF1, C9orf85, AMER2, DYNC1I2, ASCL4, BRAP, SNAI2, RPS25, CIRSR, L3MBTL4, DDX47, DNAJC13, SNRPG, SLC15A4, RGS12, JUNB, BAZ1B, MED25,
KDM1A, MAN2A2, MKRN1, PFKFB1, ASCC3, C3, DEPP1, CFL1, PARD6G, DNAJC16, LRRN4, ARID1B, HMG20B, MIR32, GFRA3, ARFGEF3, SPAG1, IKZF5, RASL10B, PHF8, MBNL3, MFN2, CREG2, MEX3D, RNF157,
MANF, RCL1, SPCS1, DDX56, NAV1, FYTTD1, PIGT, SARM1, GJB2, CCDC71, NCAPH, CXCR2, BATF2, FRMD4B, BEND5, LY6E, MGA, RER1, PCDH8, GLCE, MASTL, ANTXR1, FBXL12, POU6F1, MRPL23,
DNAJA4, COA5, RBP2, OPN3, SOX30, CHD4, ARHGEF17, LOC728392, MAL2, CACNG1, NBEAL1, MRRF, SPATA2L, RARS1, HEXD, CHCHD4, RHOB, NMD3, DNPEP, OTOS, MIR149, AGO1, SLAIN2, BOD1L1, KRTAP3-2,
C1QL1, NECAB2, S1PR5, GRIN3B, RAVER1, NRAS, OXNAD1, METTL25, CMTM1, CYB561, NFE2L3, KIN, SLC66A2, IMP3, SMIM14, BEGAIN, FZD4, NF2, ARHGAP29, GAB2, MSMO1, NUB1, DIPK2B, KCNK15, DKK1,
MANSC4, GABRQ, NFIX, GRIK2, SP3, CD302, GFRA2, C8G, ADAP2, SLC12A3, NCLN, PTGR1, ITCH, NDUFA10, CCDC28B, CKS2, C11orf68, LYST, CFAP36, ANKRD1, PFN4, GABRA2, EPM2A, BRINP1, PRMT6,
RNF43, CCL5, JPT2, SNORA23, CRTC3, RASAL1, ELL3, WASHC5, TSLIG3A, SPA17, SLC39A3, COPS3, PIGG, SFTPB, TRAPPC14, IRF2BP1, MAP7D3, ARHGDIG, AIFM3, SCN2A, MAGEE2, FUBP3, MYADML2, DDIT4, RNF4,
KLF10, MAP3K6, MEIS3, RNMT, ANKZF1, ARF6, MAGEE1, IWS1, ATP6V1C2, CCL27, OR2AK2, MATCAP1, ROGDI, SLC25A38, PMAIP1, ATG9A, EMC3, CPT1C, GDE1, GSTM4, NECAB1, DCTPP1, RSPO3, NPLOC4, LRRCC1,
GTF2H5, CIBAR1, DNAJC22, S1PR1, CA13, PPP3CC, IL17RE, IL11RA, MAP1LC3B, MYOF, RPS12, MED4, EPCAM, NALF1, HNRNPF, B4GALT3, HMG20A, MED6, APOBEC3B, MGAT4B, ACTRT3, FTHL17, MTHFSD, DNAJC28, NUP107,
EBF3, CMC2, GSTT2, MIB2, DCTN6, EPHA7, PRELID3A, ADAMTS2, PSMB9, NUDT11, OLFML3, PGRMC2, NEDD1, GMPR2, GNAI3, FYB1, ITM2C, SNRPF, GABRA4, FBXO6, C22orf23, CGAS, PPP1R3E, RAB14, NET1,
INPP5J, SART3, SIX5, DUSP5, MCOLN2, TEDC1, HUNK, CAMKK2, PPP6C, DCAF4, ARMC1, PRICKLE3, FKBP8, GLMN, EXO5, CASP4, DYNC1I1, ASH2L, PLAT, ARHGAP39, CHCT1, AMZ2, PLEKHM1, SIAE, KCNK5,
ERO1A, SMIM5, IARS1, LNX2, KL, ARFGEF1, HIPK4, FDXACB1, ITGA7, KCNN1, SNHG4, NEBL, BOLL, ALDH18A1, CD38, NRG3, SGMS1, FBXL5, HES6, CAMK2B, EIF2B4, PITX3, MIR380, MTCP1, PREPL,
HEMK2, LMBRD1, DHX15, FUBP1, MACROD2, RORB, LNPEP, LIMK1, ITPRIPL1, RNF113A, DPYSL3, BRWD1, ARHGAP20, INCA1, LGALS8, DHX38, PRR30, DEPDC7, OTUD7B, MTMR6, FABP4, SORL1, DHX29, PCED1A, LAMC3,
PALMD, CYP2J2, ARHGEF26, C11orf24, C1GALT1, CDKL3, PHF20L1, RAB31, EPHX3, PLEKHG5, GALK1, CFAP276, MRC2, PIP5K1A, CSNK1G3, HPS5, MAK, DISP3, CHCHD10, JAZF1, ARFIP2, ACSS1, LY6G6D, NUBP2, CYFIP2,
UQCC5, FIG4, CCND2, PAQR5, CCDC66, HAAO, NCK1, RUFY4, SALL2, INSYN2A, LIN52, C2CD4D, MGLL, NOP9, BLOC1S6, ABCA13, KISS1R, LRRC4C, SPATS1, CPOX, POLE4, NUMB, PPM1K, CASP3, TIMCC,
MICB, FZD10, GLT1D1, CPSF2, DHCR24, CHID1, SH3RF1, FCRLB, RPUSD3, MPV17, RWDD2A, CHST8, CHPF, ADGRE1, ATE1, ATP8A2, OR52B2, SELENON, P2RY2, LINGO4, PCDHB17P, LRRC9, CAPN1, KCNS1, BAG6,
SLC25A17, PHACTR3, CAD, KLF16, CDC42, CD80, ARID1A, ETFRF1, ADM, RERG, FAM167B, FIBCD1, CASP6, NKAIN2, GNA14, PIN4, SMIM20, GOLM2, SLC25A53, ATOH7, ARPC1A, FNTB, ISLR2, IL1A, RPL10L,
ANKRD26, C1GALT1C1, IFT80, IRS1, GPAM, FSCN2, MIEF1, GPATCH2L, EVA1C, CBR1, CCDC15, DVL2, LURAP1, KDM4D, GCNT2, MYBBP1A, GLRX2, IGSF11, SLC16A13, BCKDHA, PTPRK, ARFGEF2, EPS8L1, SNORD72, TMEM268,
EDIL3, EPHB4, MIR93, PDLIM4, PPP1R16A, EBAG9, PARP3, FRRS1L, IGF2BP3, LAMA3, KCNU1, EFHC2, KANSL1, SLC1A6, PRDX1, ACOT8, CEBPG, SNORD15A, SERF1A, AGFG2, TENT5B, OSTF1, SLC52A2, SNORA17B, HJURP,
C3orf38, ANK1, NKX2-2-AS1, ENTPD3, PIGW, GTF2H2, DRC10, DOLK, EIF3E, CHRM3, DNAI7, SCNM1, FLOT1, DSTN, KLHL14, IBA57, IFI16, MRPS31, GIPR, SLC38A6, HSDL2, ADM2, NDUFB8, CDC42BPA, ABCG2,
PARD3, COX14, PPFIBP2, HECTD2, FDXR, ARID3C, MYCL, PPP1R11, ANGPTL4, DCTD, NPR2, EHHADH, CITED2, CHST11, AR, EFS, ANKRD17, DDHD2, RACGAP1, PI4K2A, COMMD10, LIAT1, GPR176, SDCCAG8, SLC38A3,
ANAPC5, CLTB, SNX10, PCDHB6, NDUFS5, KCTD18, LMAN1, FNDC3B, SLC16A1, GINM1, PRXL2C, HOXB5, HEATR5A, GPD1L, KIFAP3, SNTB2, CLEC4E, FAM234B, MYCBPAP, BIK, JAKMIP1, MAP3K2, PIAS1, CRBN, CLHC1,
PSMD10, ANKRD49, ANAPC11, PLD2, ORAI2, PDE12, HPN, COL12A1, GLDC, ARHGEF16, PI16, EPHA1, IL1RAPL2, MIR671, SERP1, IL2RB, OXSM, KAT5, INO80, BST2, RAB9B, AHR, PLPP6, DICER1, PSMD3,
G6PD, BORCS6, BAHCC1, CPLANE1, ESYT2, SEC14L1, GIPC2, FAM162B, ALG8, CCNO, MMP24, PAPPA, LYPD3, ANXA4, COX4I1, CAMK2D, MAGI2, AFAP1L2, IL20RA, SCAMP2, EXOSC8, JOSD2, RBM8A, ADPRHL1, PPP1R3C,
KBTBD6, RBM11, AIM2, IKBKE, HIF3A, KIF24, PTPRD, POP4, LHFPL6, GPRIN2, GATA5, PIGH, HP, DAPK1, SNORA65, PELO, AP4E1, GPR19, PRSS8, CCNB2, LST1, GPM6A, DEGS2, RIN2, H4C3,
PKN2, KRTAP4-9, CPEB1, LGI1, SMYD5, FBXL19, KLHL8, NSG1, RCBTB1, ACTL7A, SLC5A3, HCN1, B3GAT2, ENO4, BCAM, POP7, ATG2B, FAM110B, CPTP, HDX, HOXC9, MPND, C17orf78, GDI2, RRAS,
ILKAP, KCNMA1, PAIP1, QTRT2, SLC35G2, VPS35L, KANK3, MAF, GMNN, KLHDC9, FAM20A, DCBLD2, RTN4, SOX21, DOP1B, ABI3, HNRNPR, PHAF1, CCT6A, PPP1CB, GBP5, CLNS1A, DGAT1, GGT7, ARMC6,
RAB11FIP1, IL9R, MAP2K2, ARL5B, MYBPH, GALNT12, POLR2G, RGS22, SLC26A11, MYO1G, RNF145, MTF2, EGFLAM, EEA1, KCNJ3, PHC1, MEI4, QDPR, IGFN1, SVBP, DIPK1C, SNX11, SNORD55, FOXA2, RGL2,
NDRG2, QRICH2, SMAGP, HEXA, RNF181, BOC, IFT52, LIN9, HDAC1, LDLR, SERHL, CHMP5, QTGAL, SOAT1, RRP8, H1-1, EVI5L, MRPL58, MUTYH, CENPV, KCNQ5, RTTN, SOX6, FKBP15, NSD1,
PSMA2, EVX1, EMC2, FLT3LG, MIR1197, NDRG4, IFIT2, FKBP3, SLX4IP, RARRES1, POP1, GBGT1, KDM3B, FTSJ1, LYNX1, GRID1, DSE, LGALSL, GPC6, CHTF8, PTPRN, GPR55, KLHL38, B3GALNT2, OXCT1,
KIAA1549L, BLM, CEP44, MAX, OLIG2, BMP1, HTRA2, PLBD1, RALGPS2, SHLD2, RASL12, CYTH3, KCNJ15, ALDH4A1, NAPA, LMTK2, LYRM4, HEBP2, ANKRD61, ETFB, KANK4, OR10G9, RGS16, HPCAL1, IMPDH2,
RENBP, CACNG3, NHSL2, FCGR1A, ARHGEF37, SLC9B2, MIR484, COA6, SESN1, CDK5RAP3, ITFG1, CDH2, SEPTIN11, SPCS2, GPALPP1, HOXD9, GALNT10, CCDC142, EML6, SNORA44, PXMP4, LTA4H, NDUFS2, SARS2, PHKA2,
HIRA, ADAMTS16, HTRA4, HOGA1, HOMER2, LPL, CBX8, CEBPD, SLITRK5, KATNBL1, MYD88, ATP6V1C1, GET4, RPS5, SIK2, ELAVL3, NCKIPSD, RASSF10, PLEK2, PHKA1, FYCO1, CLEC11A, LYPD2, CCS, SIRAL2,
ADRB1, CEMIP, FGD1, SOCS2, LRRC46, KRTAP4-8, ADAMTSL5, COPS8, INPP5E, FADS6, MED13L, NOX4, PTRH2, SPIN1, IGFBP3, CYTH1, NPHP3, DAAM2, MATN3, FOXC2, INSM2, POLK, FOXJ2, SEL1L3, KATNAL2,
ANKRD50, KDM4B, ACOT2, RSPH3, C1orf116, FAM187B, SNORA17A, ALDOC, KMT5A, RPL29, GLCCI1, SLC13A2, KIF16B, CHAMP1, CCR2, AVEN, CHCHD2, EXOSC9, NKRF, PHF2, MIOS, MILR1, GPAT3, ITGB4, GPR137C,
NT5C1A, GOT1, RAB40C, APRT, PPARGC1A, PFKFB4, DHX58, SAMM50, CCNY, DDX3Y, LIMK2, MIIP, GLUL, NSUN2, HTR1F, MKX, SNORD49A, NUP62CL, MIR711, DISP2, PANK1, FEM1B, HYPK, CARD11, NLE1,
SEMA4F, SPI1, FANK1, LIG4, CBLC, CBY1, BRPF3, ERCC8, FUNDC2, KIF17, HELZ, MIR718, RNF121, IST1, PCDHGA7, BOLA3, HECTD3, LORICRIN, FAM222A, GMPPB, SNX16, MIR543, DLX1, DKK3, RARB,
CIMIP6, HS6ST3, LRFN5, ARHGEF39, OGG1, MROH1, B4GALT2, PIGP, EARS2, NUDT6, MYDGF, MYO19, CKB, DUS4L, GPSM3, GDNF, KNTC1, CRLF3, PEX19, SAMD8, BRIX1, MEX3C, PGF, NLRP3, CYB561A3,
METTL23, MED26, FBXL17, H1-0, LAPTM4B, ATP13A4, SH3GL2, CTU2, ATOX1, RIPOR3, MATCAP2, ADAM9, CTF1, IGF2-AS, LPAR2, AXIN2, SLC41A3, RPA1, LTBP3, MALL, NXPH2, SEPTIN8, DARS2, IQSEC2, KCNH2,
DDX25, SLC11A2, IRGQ, ARCN1, RBBP4, GABRA1, DENND1A, RNF114, SMIM12, PLGRKT, HSPB9, POLR2L, PAQR9, NGDN, NHP2, NKAPL, ITM2A, GPS1, POLR1B, PTH2, NBL1, PRSS22, SELENOM, NRXN3, MECOM,
OR6K2, PRLHR, DBT, CDC34, CHPT1, SEC62, HELZ2, NREP, DOCK8, DAXX, DPPA3, CEP131, ELK3, PTPN22, RBM3, CHORDC1, LUC7L, CCDC71L, LETMD1, COIL, RPS19, EBF1, PDRG1, PCDHGA6, ACY1,
PIGQ, MTOR, CNIH2, FRS2, PURG, RMI2, MNMIP1, SMARCD1, LRCH1, SLCO3A1, SIRT5, BRD8, RAPH1, CHIC2, GCSAM, NCAM1, CLSPN, DDX42, SMC1A, ECH1, SPDYA, ENOPH1, BNIP1, CD79B, DENND2A,
GALE, MDH2, PDP1, LANCL1, COL2A1, LMF2, ATP12A, C18orf54, SLC25A20, ABCD1, GTF3C4, MLLT11, FOXN2, CLPP, RAB30, GNB2, PLCD3, NOLC1, KCNA7, QPCTL, AIG1, NUPR2, SLC39A11, INAVA, GLYR1,
EXOC5, ATG101, MMP27, ACAP2, SLC5A8, HDAC3, RANBP17, CLTC, AGFG1, SH3YL1, SNORA62, ZFTA, HMGN3, ANKS1B, CNNM3, RNPEP, HSD17B10, TAFA3, CFLAR, RTF1, C19orf53, RPL27A, DUS1L, LRRC10B, RAI2,
PXMP2, DRC3, SERP2, MAK16, PTPRE, MON2, FAM131B, ALDH1A2, LHPP, ORMDL2, PAPSS2, SLC9A9, LLPH, FAM124A, CNP, PSMB10, BPIFB2, SIDT2, S100A1, MEPCE, PSMC1, KAT6A, B3GNT7, SECISBP2L, ENPP2,
GALNTL5, H2BC6, CAGE1, RPN2, NRBP1, F8A1, CCDC166, POC1B, CMTR2, MIR876, DOK1, MECP2, AKAP13, CUL4B, DNAAF5, GPBAR1, LRRFIP1, LAS1L, INVS, MTERF4, SIPA1, DYNC2LI1, MTX1, CRACR2B, ATG16L2,
C11orf65, MED20, BICD1, LMBR1L, CDC7, NDUFA7, ORC6, ENOX2, CALHM6, FCHSD1, PLEKHJ1, ITGA1, GGH, BRF1, DNAAF9, DVL1, IFI35, RAB1B, NLRX1, PENK, B3GNT5, SDHAF1, DNAJC10, PKN3, CIAO3,
MRPS34, CYB5R3, LANCL3, PTPRZ1, CSGALNACT2, CABP1, METTL26, BCAP31, KLK8, RINT1, MSL3, MAD2L1, SERPINA6, PARL, HLA-DOB, BORCS5, MAOA, PSMB6, FGL2, DUSP1, PCMT1, GPR83, ISM1, SLC1A1, NPAS2,
HHIPL1, CDC25C, EPB41L5, RPS6KB1, METTL22, DNMT3L, SOCS4, ATG10, CD93, LSM14A, RILPL1, PNRC2, ENSA, FAH, BCAP29, OLFML2B, RTN1, RASSF2, PABPC5, H3-3B, ARHGAP33, RABGEF1, GORASP2, DIS3L, RUVBL1,
SERPINB6, CALM3, CRISPLD2, DLGAP5, PCDHB3, FAM13C, RNF41, PYURF, MAP3K7, GFPT2, CCDC86, KCNN2, RSF1, ACOT9, ALPL, ENY2, ADAMTS15, SLC39A1, MCEE, LRRC56, AP3S2, KRTAP13-2, SLC35A4, LYPD6B, SP6,
C1orf174, PTTG1, RDH13, OXR1, ING2, DDIAS, HOXC12, NUP98, NIF3L1, PKNOX2, HERPUD2, ASIC1, RPL37, BCAT1, LIN7A, NFATC2IP, OVCA2, SLC17A7, BACC1, ARL9, MAP3K4, SLC39A13, SNX5, GRN, KCNH3,
FCSK, LIX1L, PODXL, CD274, QRSL1, EFEMP2, DIP2A, ACTN3, PIGC, ACVR1, HOXC5, SNHG12, PLPBP, PAFAH1B1, CREB3L2, ABLIM3, CRKL, PAN3, DENND3, SEMA4C, INO80B, PPIF, OSBPL8, HEY1, PDCD4,
KCTD1, LRIG3, FICD, PCDHB8, AASDH, NAT2, BANP, MAN2B2, C9orf72, LBX2, KRTAP5-4, FAM241B, C1QTNF12, CENPC, DRC1, DHX37, PCDH7, FOXM1, MAPK4, MAD2L2, DNASE1L2, HEATR1, CCNA2, NDUFA13, BANF1,
CCDC126, PDE11A, SMG6, GPR3, NBEA, RTN4IP1, AP5S1, COMMD1, MAFA, PDCD11, PUM2, ARHGEF2, ISL1, CERS4, MDH1, SLC22A8, RAB37, CCDC6, GID8, HERC1, KRT222, SMAD6, NKX2-2, RGS9, SOCS6,
HAPSTR1, NAB1, MPC2, SLC6A6, PUSL1, PLVAP, SLC46A3, HSPB7, MAGT1, ARL6IP6, CTH, SEPTIN6, APLP1, GUCD1, KLHL13, NFKBIL1, SMPD2, CDC25A, PCOLCE2, LGALS1, ARHGAP18, IGSF3, SMPDL3A, ICA1L, RAPGEF3,
CACNB1, MIR1249, COL6A2, ONECUT1, BUD13, OGFOD1, OR52D1, POGLUT3, SOX2, GNA11, SESN3, IGFBP2, DUSP8, MRGPRG, MYO5B, NUP160, PARP9, ATP5MC1, GBA2, OR4E2, EFCC1, SMARCC2, ERCC1, FKBP10, PLPPR4,
DAD1, CCNE2, KPTN, UTP25, GRAMD1A, RPL23, B4GALT7, GAPDH, HLA-DQB1, PDCL3, C6orf47, SLC4A10, SDHB, NUP54, CA8, MPV17L2, NDUFA2, ALG5, RMND5A, ACYP1, KLHDC1, BCHE, OVGP1, DYSF, CEP170B,
RB1CC1, KCNJ10, ARL6IP1, IDH3G, FN3K, NSMCE1, NSDHL, POLM, CRYGD, NDUFAF4, PFKFB3, DMRT3, BECN1, POLG2, CXCL5, FITM2, MED11, C3orf80, PHYHD1, HDIP1, NDST2, LPAR3, CDK7, MIS18A, FBRSL1,
CADM2, CLDN23, PRCP, GSS, GUCY1B2, GABARAPL1, SLC29A2, GOLPH3, ABCB6, CEP20, PPP1CC, PCDHB18P, REM2, SEC23IP, CSE1L, DAZL, CAMKMT, SLC26A7, MRPS17, MDM4, FOXK1, PLK4, RNF39, ANP32E, MYF6,
CCSER2, RSPH9, AP2A2, SCARNA17, CTNND2, AAMP, HS3ST6, POLR3B, SAFB2, MITF, FUT2BP, MYL9, RAB19, PRPF4, FOS, IRF6, HSPA8, HIPK3, ACVRL1, GJB4, SFXN1, RANBP2, DACT1, KLHDC2, KBTBD12,
CREB3L3, FARS2, JCAD, IL17RB, NEU1, ATP6V0A2, DERA, CCL2, MCMBP, MAST2, HINT3, FAM151B, C17orf107, PHLDB2, FIGNL1, LITAF, COX7A1, MCM2, RNF130, FOXD3, TAFA4, CDCP2, ANKFY1, SENP8, CCDC110,
RSRC2, SLC46A1, POMGNT2, KAT8, IGFBP1, MESD, KIFC3, GALNT6, OR6B2, GJA4, CHP2, PTGIS, CADM4, CIP2A, LRATD2, MFSD1, AGPAT1, GVINP1, ARHGEF4, PDIA6, MRPS5, FTMT, CYBC1, NUAK1, GALT,
PARP2, KCND3, PGD, SLC25A27, CD53, APLNR, PIK3R2, DNAJC15, MRPL49, SOWAHB, EIF2S2, CCDC61, PTF1A, DLD, CARD6, ABL1, HRCT1, EID2B, RCVRN, H4C6, GMCL1, MVB12B, AP1B1, CCNL2, DNAH8,
SELENOF, SLC5A6, SLC12A6, ELFN1, PPIL3, DGKI, H4C16, RPL10, SPATA17, PCDHGA9, RIMKLB, MANSC1, BCL2, RLIG1, SGSM2, PGAM5, HAND2, KHDC4, IGFBP6, NDUFAF7, PKD2L1, HPRT1, MYEF2, HOOK3, METTL4,
CSHL1, CASP8AP2, SERINC1, GLG1, POLN, CD14, GOLPH3L, RIGI, SEC11A, CTSS, NAT8, ISG20, RNF208, CCDC28A, DCHS1, FUCA1, KCNAB2, GOLT1B, PSD, KLF11, MIR330, EPHA6, MIF, MPDU1, ERICH2,
PET100, LAGE3, RBMX, PREP, LOXL2, CYP4X1, PRKCH, MYO6, EHD2, MAF1, MAB21L2, FAM171A1, ATP5F1E, NELFA, ARGLU1, CCDC24, ABHD13, AVPI1, C16orf90, LSAMP, FAS, MRTO4, PTK7, KCNC1, KLF8,
DHX32, C8orf76, MDM2, FKBP11, PLAGL2, MPP2, APOBR, GSTK1, PRMT2, FGF23, SHISAL2A, IFITM3, SIM2, CCDC14, ICAM5, FCHSD2, PALS2, MTCH2, COQ7, NGB, MRPL45, SLC10A4, COX15, MTFR1L, CYC1,
PPFIA3, RIOK3, PBDC1, GID4, RCHY1, APOBEC1, SLC26A2, MAP2K6, MELK, CNEP1R1, POLR3F, SLC38A9, SCGB1C1, KLRG2, LSM3, FANCL, HDGFL2, HRH1, CYB5B, ATXN7L3, CDK2AP1, KCNA6, RECQL5, FLJ22184, BAG5,
GDPD1, SHCBP1, BRD3, HCLS1, MBOAT2, NIPAL2, AKAP1, ATP1B1, SOX12, BUB1B, ATP1A1, CD34, MMP19, ME1, ATP8B1, GOLGA4, LRRC8E, H2BP2, KCNC2, AP3M1, MADD, DCLRE1C, CHM, CARD10, SLC26A10P,
CHRM4, MAP3K11, ATG2A, GEMIN7, ACADM, GNG8, POPDC2, CD300LF, FGF3, CASP2, MALT1, COL18A1, DNASE2, CD27, DLL1, PSMD14, C11orf91, MGST2, SGO1, GHSR, NKAIN1, ITPRIP, ABTB2, RHOT2, DEGS1,
LEFTY2, PRKD3, PNP, NLRP12, NEMF, CHRNB1, PIGS, PRKAR2B, CACNA1E, SORD, MIR431, SAMD10, IFT122, RPE, FFAR4, ENTHD1, CCDC25, SLITRK3, FREM2, RBM19, PNMA1, PCDH20, PLPPR5, ECHDC1, KPNB1,
RRP1, BCL10, NCOA5, PPWD1, CPNE3, NTRK1, MTA3, MNAT1, JAG2, INSL6, RNF25, EPHX4, PARD3B, NDC1, DDX5, PER3, PBK, HIP1R, FAM3C, POLE, RAB2B, PAFAH1B2, CCDC184, ANKRD6, IKBIP,
NKAIN3, LEMD3, KCTD8, FAT4, ITGA4, SETD1A, MIRLET7I, NEO1, E2F6, PACRG, NID2, IGF1R, DPYSL5, INO80E, MTFR1, P2RX4, PRMT1, CENPH, TAFA2, LOXL1, CLIP2, FAM221B, SLC9A3, PGLYRP1, GHRH,
L3MBTL1, PAOX, PRSS12, MRPL27, BAIAP3, SNORD89, BMP7, ATG3, RPS23, FXYD5, KLHL32, NR6A1, GFOD2, CBX7, EBP, ABHD12, FBXO33, MRPL16, RTN4RL2, NUP62, HCAR1, SINHCAF, CLVS1, CLCA4, FAM227A,
LHFPL4, NDUFS1, NAPB, CEP41, ACAP3, ARL4C, MSN, LTBR, NR1I3, ITPKC, HSD17B11, HSPG2, PLCL1, ANKRD13A, MARVELD1, RAB39A, FADS1, PIK3R6, GBP7, SLC2A13, EAF1, PTPN2, SETD6, FCRL1, METTL3,
ROPN1L, SIMC1, KPNA2, ANKRD44, PLEKHH1, ATRNL1, COQ3, FRAT1, HDHD3, FPGT, C3orf70, MUM1, CHAF1A, OR10J1, SFMBT1, MTFMT, LPCAT4, C9orf40, KANSL2, RBM45, NT5C2, NGLY1, SAP30BP, KCNS3, LRRC23,
RIDA, TEDC2, SCRN2, IFIT3, NPBWR1, NKTR, C5orf34, SASS6, SAXO2, MARCHF10, DSCAM, FCGRT, CADM1, FOSL2, NEURL4, MDFI, CSTF2T, PRPH, HOMER3, GNA15, GRAMD4, SLC35E2A, CCDC160, REPIN1, LZTS3,
MGRN1, S100A8, SLC33A2, KRTAP1-3, CCDC182, AKAP8L, PBX4, EPHA4, PLOD1, DTL, OR10G7, FBXL4, MRI1, NLN, CHSY3, RMND5B, APMAP, CD59, LSM12, AK3, ATP11A, ASAP1, HPS3, KCNMB4, LAMC2,
H4C11, ARHGEF7, COX7A2, HMGB1, ARHGAP15, GSTA5, MTSS2, PSMD12, CCDC138, HSPBAP1, FAM185A, PRDX4, PDHA1, CHPF2, ECE1, SCAMP3, BTBD3, BRMS1L, CCDC91, ID2, ELAVL4, CADM3, CNTLN, MAPK8, ADGRL4,
SNX31, FFAR1, ECSCR, ADD3, MME, CYP4F22, ACOT12, SCCPDH, NDUFB9, KDM5D, GATAD2A, HOMEZ, FBXO38, GADD45A, CLEC4G, PET117, PPIH, GPATCH3, ANKRD13D, RPL7, MAS1, OCRL, LHFPL2, COL19A1, SEPTIN3,
DYNLL1, SCFD1, SNF8, GATA6, ATAT1, DNAJC5, B4GALNT3, NIN, NUDT19, AIMP2, NFATC3, CHCHD5, ALKBH2, NABP1, FAM20C, IFIT1, GPRC5C, MCUB, ITSN1, LAMB2, CDC14A, MROH8, DTYMK, MAPK1, RAB11FIP4,
NSUN5, SERPINC1, CMTM6, CCN1, ADAT2, ARL6IP4, DDA1, SNORD33, HVCN1, HPGDS, SMURF1, CHMP4C, ASPHD1, FKBP5, NKIRAS1, SLC25A23, NUP93, IL10, CD300LB, CALHM5, AACS, FBP1, MISO1, ADGRL3, PLOD2,
SIX4, NEDD9, EDEM3, SLC47A2, PIWIL1, LRRC59, SOX11, MYO1E, STUM, RDH14, PDGFRL, GP9, SCRIB, MELTF, DNM1L, CCNG1, NDEL1, EFHB, HMGN2, EFCAB8, CD320, NAGA, MRPS18A, SLC43A3, ACBD3,
PTPN23, EIF5B, GDF1, SNORD88C, FBXO41, RNF144A, CASTOR1, NCKAP5L, PVT1, MRPL47, CNTFR, EGR4, SLC16A2, METTL9, MARK2, HACD3, DDR1, LAMTOR3, ELMO3, C12orf56, ASAP2, MRPL44, MID1IP1, AKAP8, CELF5,
ERBB2, PIK3C2A, NIBAN3, MAP4K4, GRK4, EDARADD, LRRC4, EFNA2, MYCT1, KCNE5, SNORD96A, COP1, SNURF, RET, OGDHL, BZW1, FBXO4, OXT, QRICH1, GLO1, CACNA2D1, PARP1, AQR, ATPAF2, ALG3,
HACD1, EDC4, ELOVL2, HOATZ, MMP17, MIR33A, LATS2, FAM181B, RNF170, DDIT3, HIF1A, MOCOS, ECT2, NINL, S100A5, NR2F6, OSGEPL1, S100A11, DRAM1, SLC30A10, SNORA21, PLPP1, CEP126, PSMD13, CLCN3

Gene set: H3K4me3_megakaryocyte_mm9_1
